# RCC1

Organism: Homo sapiens
Source: miEAA, NPInter mature

microRNAs (70):
hsa-miR-423-3p hsa-miR-519e-3p hsa-miR-548a-3p hsa-miR-625-3p hsa-miR-4282 hsa-miR-340-3p hsa-miR-325 hsa-miR-548o-3p hsa-miR-3163 hsa-miR-888-3p hsa-miR-1470 hsa-miR-33a-3p hsa-miR-548e-3p hsa-miR-4271 hsa-miR-193b-3p hsa-miR-548f-3p hsa-miR-4290 hsa-miR-3136-5p hsa-miR-520c-3p hsa-miR-522-3p hsa-miR-518e-3p hsa-miR-607 hsa-miR-202-3p hsa-miR-2053 hsa-miR-519a-3p
hsa-miR-4272 hsa-miR-548x-3p hsa-miR-4287 hsa-miR-663b hsa-miR-1183 hsa-miR-491-3p hsa-miR-32-3p hsa-miR-526a-5p hsa-miR-4323 hsa-miR-1229-3p hsa-miR-941 hsa-miR-373-3p hsa-miR-3184-5p hsa-miR-514b-3p hsa-miR-519c-3p hsa-miR-618 hsa-miR-26b-3p hsa-miR-518f-3p hsa-miR-1204 hsa-miR-642a-5p hsa-miR-4257 hsa-miR-1269a hsa-miR-375-3p hsa-miR-551b-3p hsa-miR-409-3p
hsa-miR-1225-3p hsa-miR-337-3p hsa-miR-1323 hsa-miR-450b-3p hsa-miR-519b-3p hsa-miR-520h hsa-miR-149-3p hsa-miR-4273 hsa-miR-4275 hsa-miR-515-3p hsa-miR-548c-3p hsa-miR-616-3p hsa-miR-518d-3p hsa-miR-513a-3p hsa-miR-582-3p hsa-miR-629-3p hsa-miR-523-3p hsa-miR-520g-3p hsa-miR-2117 hsa-miR-3176
